Set: GOBP_SKIN_EPIDERMIS_DEVELOPMENT
Species: Homo sapiens
Database: MSigDB 2026.2.Hs, GO biological process
Description: skin epidermis development
Exact source: GO:0098773

Members (74):
- FUZ (fuzzy planar cell polarity protein)
- SFN (stratifin)
- INHBA (inhibin subunit beta A)
- WNT10A (Wnt family member 10A)
- TMEM79 (transmembrane protein 79)
- CFAP100 (cilia and flagella associated protein 100)
- CLDN4 (claudin 4)
- FGFR2 (fibroblast growth factor receptor 2)
- HDAC2 (histone deacetylase 2)
- TGFB2 (transforming growth factor beta 2)
- FLG (filaggrin)
- DSG1 (desmoglein 1)
- ALX4 (ALX homeobox 4)
- ALOXE3 (arachidonate epidermal lipoxygenase 3)
- KRT16 (keratin 16)
- KRT17 (keratin 17)
- GATA6 (GATA binding protein 6)
- TP63 (tumor protein p63)
- KRT25 (keratin 25)
- WNT5A (Wnt family member 5A)
- TGM3 (transglutaminase 3)
- GLI2 (GLI family zinc finger 2)
- KDF1 (keratinocyte differentiation factor 1)
- NFKBIZ (NFKB inhibitor zeta)
- HDAC1 (histone deacetylase 1)
- DLX3 (distal-less homeobox 3)
- PLA2G10 (phospholipase A2 group X)
- CDH3 (cadherin 3)
- DSC1 (desmocollin 1)
- PKP3 (plakophilin 3)
- FLG2 (filaggrin 2)
- FZD3 (frizzled class receptor 3)
- FA2H (fatty acid 2-hydroxylase)
- SOX9 (SRY-box transcription factor 9)
- ELOVL1 (ELOVL fatty acid elongase 1)
- GRHL3 (grainyhead like transcription factor 3)
- FOXE1 (forkhead box E1)
- SPINK5 (serine peptidase inhibitor Kazal type 5)
- ATP7A (ATPase copper transporting alpha)
- PDGFA (platelet derived growth factor subunit A)
- SLC39A7 (solute carrier family 39 member 7)
- FST (follistatin)
- IL18 (interleukin 18)
- KRT27 (keratin 27)
- PLEC (plectin)
- LSR (lipolysis stimulated lipoprotein receptor)
- FOXN1 (forkhead box N1)
- HDAC3 (histone deacetylase 3)
- DLL1 (delta like canonical Notch ligand 1)
- CTNNB1 (catenin beta 1)
- TRADD (TNFRSF1A associated via death domain)
- KRT84 (keratin 84)
- FERMT1 (FERM domain containing kindlin 1)
- HRNR (hornerin)
- GAL (galanin and GMAP prepropeptide)
- ALOX12B (arachidonate 12-lipoxygenase, 12R type)
- FOXI3 (forkhead box I3)
- KRT71 (keratin 71)
- NUMA1 (nuclear mitotic apparatus protein 1)
- RHBDF2 (rhomboid 5 homolog 2)
- TNF (tumor necrosis factor)
- GNAS (GNAS complex locus)
- CLDN1 (claudin 1)
- CYSRT1 (cysteine rich tail 1)
- ABCA12 (ATP binding cassette subfamily A member 12)
- HPSE (heparanase)
- GBA1 (glucosylceramidase beta 1)
- ALOX12 (arachidonate 12-lipoxygenase, 12S type)
- UGCG (UDP-glucose ceramide glucosyltransferase)
- BCL2 (BCL2 apoptosis regulator)
- KLF4 (KLF transcription factor 4)
- NSUN2 (NOP2/Sun RNA methyltransferase 2)
- KRT28 (keratin 28)
- APCDD1 (APC down-regulated 1)
